# decreased noradrenaline level

Organism: Mus musculus (genes given as human orthologs)
Source: Harmonizome dataset MPO Gene-Phenotype Associations
Set type: phenotype
Association: gene-phenotype associations from phenotyping studies of knockout mice
Measurement: association by various assays depending on phenotype

reduced amount of the hormone secreted by the adrenal medulla and acts as a neurotransmitter in the sympathetic peripheral nervous system and in some tracts of the CNS; noradrenaline is the demethylated biosynthetic precursor of epinephrine (Mammalian Phenotype Ontology, MP_0012574)

Genes (7):
- NR3C1 (nuclear receptor subfamily 3 group C member 1)
- EGLN3 (egl-9 family hypoxia inducible factor 3)
- BMAL1 (basic helix-loop-helix ARNT like 1)
- NPAS2 (neuronal PAS domain protein 2)
- FFAR3 (free fatty acid receptor 3)
- EPAS1 (endothelial PAS domain protein 1)
- SPR (sepiapterin reductase)

Link: http://www.informatics.jax.org/searches/Phat.cgi?id=MP:0012574
